Organism: Homo sapiens
Source: ChEA3 tissue library, skin
Content: genes co-expressed with the factor in samples of this tissue

Co-expressed genes (300):
ARFGAP3, KDELR3, ARF4, EEF1A1P28, RP11-439L8.2, EEF1A1P8, ACTG1P11, ACTG1P2, RPS16P9, EEF1A1P9, RP11-553P9.1, BICC1, CTD-2063L20.1, RPSAP53, EEF1A1P14, ANXA2P2, PGM3, P4HA1, ANXA2P1, AC018738.2, RP11-64K7.1, EEF1A1P38, FAM114A1, EEF1A1P25, RPL3P3,
RP11-133K1.1, RP11-69L16.5, CALU, MEIS1, RP5-988G15.1, EEF1A1P22, ANXA2P3, CTD-2369P2.10, ANXA2, TMEM263, GAPDHP38, ARPC3, RP11-113D6.10, RPL7P50, EEF1A1P34, RPL21P7, IFITM2, GAPDHP69, RPS3AP49, EEF1A1P19, EEF1A1P2, GPX8, RP11-288E14.2, GAPDHP1, ANXA5,
SNX5P1, PRDX4, RPL3P5, EEF1A1P33, HSP90AA6P, COPB2, HSPB3, GAPDHP72, BAG2, GAPDHP73, RP11-339A7.1, EEF1A1P42, ZDHHC8BP, ADAM9, RP11-100N21.1, RP11-490K7.1, EEF1A1P36, TCEAL9, SEC22B, NDUFV2P1, RAP2B, RP11-12M9.4, MAGED1, C8orf76, TCTN3,
SAR1A, RP11-651P23.4, RP11-9D8.1, GAPDHP71, BEX3, HPRT1, ST20-MTHFS, ACTG1P19, EIF4A1P4, GAPDHP65, EEF1GP1, RP11-778D9.4, RPL36AP15, DAMA-236L13.20, AC139143.2, RPL3P8, PXK, HSPE1-MOB4, RP11-278L15.6, PKIG, RP11-169K16.8, PFN2, SELENOF, TWSG1, RP11-267J23.1,
RPL15P20, GLT8D2, LDHA, RPL7P47, GAPDHP70, GAPDHP74, RPL3P7, ATXN10, PPIAP21, FRG1CP, ACTBP14, CTTN, PRDX3, STT3A, MRPS36P1, GAPDHP64, LUM, PARK7, COLGALT1, EEF1A1P30, PSME2P2, TBX15, CHN1, GAPDHP21, RP11-889L3.1,
RP11-561B11.1, FKBP1C, SNX6, LGALS1, CAPZA1, RP11-488L18.1, EEF1A1P29, FTLP3, CH17-12M21.1, RP11-49K24.6, DPYSL2, CFL2, LSM12, RP11-762I7.5, FKBP3, RPL3P9, SLC25A5P1, COPB1, RPL5P30, EEF1A1P4, RP11-175P19.2, RP11-73B8.1, SPCS2P4, RPL7P33, EIF3I,
FKBP7, NUCB2, RP11-85G20.2, HMGN4, TMEM53, RP11-611O2.3, RP11-247I13.3, GTF3C6, RAET1K, RP13-585F24.1, RPL7AP33, RPSAP3, RP11-550F7.1, CASP6, SIX2, SELENOM, CDKN2C, PRKAA2, RPL15P2, HNRNPA1P36, DYNLT3, RP11-234B24.6, EEF1A1P27, VAMP5, ATP5PB,
MAB21L1, TUBBP1, ESD, DNM1P46, IKBIP, ACTG1P15, CDC42P3, ERO1A, MAP7D3, ERP44, FAM171B, COA6, ECI2, MARCKS, APOA2, NAP1L1P1, NPM1P22, CTD-2158P22.1, HOXD11, PLPBP, RPL3P1, CMBL, WNT5A, CCDC38, CFAP300,
MYLK, AC091654.7, ITGA4, PPIAP11, SPRED3, ANXA1, FTLP5, RAP1GDS1, PIGK, RNASEK-C17orf49, C14orf39, RPL15P18, AP000436.4, CAMK2D, FAM229B, CTD-2073O6.1, TLK1, OSTC, CUL4B, PSMA4, MLLT3, TTC39C, ACTBP7, LILRA2, CTD-2192J16.15,
RP11-118H4.1, RP11-134K1.2, PLOD1, NPM1P34, RP11-302I18.1, CNN2P4, ACTBP1, EEF1A1P12, SRSF6, ATP5F1AP3, EIF1B, ASMT, GLIPR1, SIX4, RP11-665C16.9, FTLP2, RP1-72A23.3, CTC-260F20.3, NNMT, NPM1P33, PIP4K2A, GBP3, RWDD2A, RP11-415K20.1, SIM2,
RP11-407P2.1, ACTG1P12, C6orf62, RPS3AP47, RPL21P120, MAP9, ACTBP11, RP11-680E19.1, TMSB4XP4, PHACTR2, RAP2C, ARF1, CAMK1, ZNF969P, FKBP14, RPL23AP87, CBX6, RPL7P56, SKP1, RPS4Y2, RP11-378G13.2, RPL5P12, MYL12B, RP11-362F19.2, LAMTOR5,
RWDD2B, ILK, ITGB1, RP11-256G5.1, ACTBP9, MTHFS, RP11-481K9.4, PRTFDC1, CTC-512J14.7, LDHAP5, RP11-78H18.2, GAPDHP28, TXN, CTC-543D15.1, PSMC1P2, CD99, CAGE1, RP11-26H16.1, POMP, ARL3, LYL1, HSP90AB2P, COPS8, PRXL2C, RP5-1057J7.1

Transcription factor: SIX1 (SIX homeobox 1)
